Factor: TBX3 (T-box transcription factor 3)
Organism: Homo sapiens
Source: ChIP-Atlas target genes
Method: ChIP-seq peaks within 1 kb of the transcription start site, averaged over public experiments; at most 1,000 genes are listed

Genes ranked by mean peak score (1000):
LRIG1, MIEF2, TBX3, TPP1, NFATC2IP, KAT5, ILF3, KRTAP3-1, SPATC1L, RBSN, NUP50, IL15RA, HACL1, BTD, CFAP20, CCAR2, ATF6, HAL, TBC1D25, PWWP2A, SF3B1, SLC25A28, RFX1, PAXBP1, SP5,
GLYATL1, TRIP12, FBXO36, SURF6, SLX1B, SLX1A, BOLA2B, BOLA2, CCN2, MRPS18B, PUS10, PEX13, KCTD9, CDCA2, BOLA2-SMG1P6, CD68, LARS1, TTI2, PPP2R5A, SLC45A4, ID2, SETDB2, CAB39L, NUBP1, CDK4,
ZNF292, SAXO2, EFL1, SF3A2, PLEKHJ1, NR2F1, MC1R, TMEM177, DAGLB, USP32, LRP6, RAB5IF, TRIM39, SEPTIN9, RHBDD1, IRS1, GLT8D1, CUTA, ENKUR, CCDC146, MAP3K3, PPP5D1P, CALM3, UBE2Q1, WDPCP,
MDH1, DDX5, STX6, FZD3, GTF2IRD2B, ORC4, MBD5, P4HB, EIF3D, NRL, DCAF11, SLC33A2, NAGK, UBC, PLD3, C19orf47, AJUBA, MCM7, AP4M1, SRP54, DAXX, CXCL2, TDRKH, SLC7A6, WBP11,
GPHN, C12orf60, CBS, METTL3, SLC38A12, NAT9, CCDC59, TRAPPC12, CALM2, POLRMT, SPATA2, ZC3H6, WWOX, USP1, PCK1, RNF103-CHMP3, RMND5A, PSMD1, GRB7, TTC32, CDV3, CCNT2, WDR62, THAP8, PPP4R3B,
MPC2, DCAF6, CASC3, RBL1, PABPN1, CSTF1, AURKA, CLCN3, C3orf86P, TTC39C, PNN, EFNA1, JAML, HSPBP1, SLC25A42, SLC25A36, RIN1, CACTIN, PPP1R11, TMEM9, PIP4P1, LIN54, FAM185A, MYL12B, WASHC2C,
YPEL5, MDC1, MORN2, DHX57, KANSL3, HPS5, GTF2H1, EIF4A3, ELAC2, SP2, SORBS2, HMGCS1, NUF2, USP36, HEXIM2, MYO9B, HAUS8, NEK2, HSP90B1, BRPF1, CCNT1, TCFL5, OBSL1, MRPL27, INHA,
EME1, ERCC5, KPNB1, FABP1, SYBU, TOM1L2, DRC3, TRIM37, ARSB, DNAJB12, TRIM44, F11R, ACOT2, RWDD1, SLC25A32, DCAF13, RFC2, ACOT1, GTPBP6, TOGARAM1, KLHL28, NANOS1, WHR1, DXO, TMEM170A,
STIP1, GNB2, ANKRD36C, AP5Z1, BMAL1, WDR75, PAK1IP1, C6orf52, SLC35A5, ATG3, RAP2B, CNEP1R1, SLC33A1, RPL22, GGT1, CPVL, MVK, HNRNPD, DUSP6, PRRC2A, GSPT1, MFF, OGA, DCAF10, ARRDC4,
AKAP1, OSBPL6, RNPS1, TSC1, GFI1B, RPL27, CIDEC, SKA2, PRR11, LAMP1, SLC25A26, TMX4, DAPK3, ZNF277, POLR3A, DOCK4, TMEM218, SEC22C, NKTR, FDXACB1, CFAP68, DDX18, ZSCAN26, CCL20, EFTUD2,
DNAAF19, DOHH, C2orf42, C2, UGT2B10, MAST4, RSPRY1, PSME3IP1, INVS, ERP44, USPL1, HMGB1, EIF2AK3, LTV1, SPAG9, TRIB1, GID4, ATPAF2, AK2, IFT38, IFNAR1, VRK1, TRIP4, CHMP4A, USP37,
CNOT9, TFPT, PRPF31, WBP4, ELF1, FBXO33, UFSP2, RPS26, SRI, NDUFAF5, ESF1, USP9X, SNX5, MGME1, ASF1B, HACL2, LCAT, PMVK, TMEM131, STAT6, NEURL4, GSK3B, PDE4A, SPRING1, RNFT2,
MRPL48, CRLS1, SNX1, MANF, PKP4, AP1AR, VPS37A, CNOT7, PTPN4, PGAP1, SPAG16, VNN3P, DHODH, OLFM1, MYADM, ISG20, DHTKD1, VTA1, NMBR, FBXO48, EMC2, APLF, EIF4A2, BBS9, ERLIN2,
GOLGB1, IPO4, UBAP2L, RFX5, MFN2, LTAP1, PICALM, FNIP1, NFX1, PREPL, CAMKMT, USP17L5, USP17L30, USP17L29, USP17L28, USP17L27, USP17L26, USP17L25, USP17L24, DNAJC16, ATAD2, CENPA, UBB, UGP2, SLC35B1,
GABARAP, SS18L2, SETD1A, RAD9A, GMCL1, ZNF827, FOXJ3, WASHC2A, SNRPE, PRKCI, ANKS4B, SCAI, RPAIN, NUP88, SP1, NAPA, TMEM72, NFE2L2, HNMT, SLC49A4, HSPBAP1, NDUFB3, HYCC2, BRWD1, RTF2,
VPS33A, PNPLA8, DOLPP1, GFM1, FLAD1, CYCS, IPO13, GPN3, FAM216A, DYNC2I1, PFDN4, HEXA, ETV4, CYP51A1, ENO1, SKIC2, NELFE, BCAS3, ZNF721, PIGG, BMF, STYX, ZSCAN32, ZNF174, RAB10,
MPV17L2, EML2, FOXN2, SIRT4, KDM4A, SMIM26, PHIP, RNF43, U2SURP, TTC28, MMADHC, MNX1, ETF1, TXNRD1, DCTN1, ABCA3, UBE2D3, RCL1, LINS1, DPP9, ASB7, UQCRC2, SNX16, LANCL2, PPM1H,
POLE3, C9orf43, TPR, ODR4, DLC1, STT3A, GM2A, FITM2, ZNF563, COPS7A, AP3S2, ABHD16A, SORT1, RPL34, LTN1, UTP18, MBTD1, VPS26C, FUS, DHDDS, HNRNPA0, PRKN, PACRG, MSH5, KDM3A,
UTP3, IST1, PPP6R1, CCDC66, DNAAF3, VCP, CHD1, AP1G1, UNC93A, MLLT10, UCHL5, RO60, NEURL2, DDX19B, CTSA, COQ10A, AARS1, NDUFS7, PHF5A, ACO2, HECTD1, TLL2, DYRK2, GOPC, COPS4,
ARFGEF2, CENPN, TCIRG1, STX16, HES1, MYL12A, VAMP5, ID1, JMJD1C, PLEKHG2, UBE2I, RPL38, PRPF40A, ARL6IP6, VIRMA, TATDN3, NSL1, GPR137, MAPRE2, SRCAP, LOC730183, EIF2S1, DUS2, DDX28, ATP6V1D,
PAFAH2, NUDT15, ATG9A, ANKZF1, NUDCD1, FBRS, FNTB, ANKHD1-EIF4EBP3, ANKHD1, MEMO1, ABCD3, PCNA, NME6, LOX, HEXIM1, EIF4EBP1, NR1D1, ELK3, FAM110A, AP3M2, DNM2, ATG4C, PDXDC1, HSPE1-MOB4, HSPE1,
HSPD1, ATP7B, ALG11, UBE2B, HSD17B12, CS, CDKL3, CALR3, C19orf44, ERI1, PDK1, KRIT1, ARL6IP1, ANKIB1, ARMC1, WDR37, SDAD1, ARHGAP5, SARNP, PINX1, ORMDL2, ZFP30, MRTFB, ZNF335, HGFAC,
AGFG2, ACYP2, FAF2, CCDC88A, BLOC1S4, KIFC1, DIAPH3, CRY2, ASXL2, VPS13B, CHN2, AXIN2, FBXO27, TRMO, SUPV3L1, SF3B5, TBC1D5, MEA1, KLHDC3, EIPR1, EIF2B5, CHMP7, LIN52, ALDH6A1, PIM1,
NUCKS1, EVI5L, KAT7, SRSF11, LRRC40, HNRNPUL1, CYP20A1, UQCC4, PARK7, UBR2, TMEM248, FAAP20, RPL5, PPM1B, MXD1, LOC112694756, COPB1, RAB8A, PNO1, DGAT2, EXOC2, RSPH3, CES1, FUT5, AHCYL1,
MOB4, CPPED1, ABCC6, RETSAT, LAPTM4A, SECISBP2, RAB7A, ZC3H12D, TTC31, FBXL18, WTAP, SOD2, TMEM18, ANKRD36, TRMT61B, RBM6, POLR3E, TNPO2, TIMM22, SERINC3, SF3B6, PIK3R3, FAM228B, PRKCSH, CYTH2,
ODAD3, GORASP2, BDH1, ZBTB5, VTN, SARM1, CCNL1, SLC35D1, RC3H2, GARS1, PSPH, CCT6A, ATXN2L, GOSR2, POLG, TBC1D10B, SPTBN4, SPNS1, MYL11, BLVRB, PUM2, PTBP1, PRMT5, LONP1, CATSPERD,
APC, ANAPC10, ABT1, ABCE1, TIPARP, LAMTOR5, EIF3K, NBR1, YARS1, UBAP2, SPOP, S100PBP, RAB5A, GEMIN2, EFHB, HEATR5A, GINS1, NUP85, PSMB8, MVD, WFDC3, SERPINI1, PDCD10, LOC388282, DNTTIP1,
EIF4B, DENR, RRN3, SNUPN, SACM1L, CDK5RAP1, PSMD3, CREBL2, TAF1D, BKGD, CWC22, ATG101, UPF2, RBBP5, DDX41, RNF111, NOL7, SNX17, EIF2B4, CDK12, ZBTB45, MRPS23, LNPEP, SETDB1, SEC23B,
AHI1, RPS12, STK32C, LRRC27, EIF2S2, DGKD, ANKRD1, SSR4, MAPK6, LIMK2, IDH3G, DNPEP, CISD1, BHLHE40, ZNF219, VDAC2, SSBP1, PI4K2A, ARSF, REP15, CCDC6, ATP5F1B, NELFA, METTL13, DVL2,
TPST1, SMARCAL1, FARSB, TDG, L3HYPDH, JKAMP, FRG1, AHCY, SECISBP2L, GATAD2A, EPG5, ZSCAN30, RNF138, PANK2, BANP, ASGR2, TIMMDC1, OSER1, ORC2, GZF1, UTP14C, PHKA2, HEMK2, DDX42, CCDC47,
RIMOC1, ATP5MC1, ZNF133, RASGRP3, ITFG2, GTF2H3, EIF2B1, EFHC1, DPP8, RMND1, COQ10B, DCPH1, ANKRD13A, VMAC, TRUB2, SCAND1, PNPO, NDUFA11, CYB5B, COX14, COQ4, MCOLN1, INKA2, DDX20, C16orf95,
SLC35E2A, CCNI, ANGPTL8, TCAIM, MED23, KLHDC10, ADGRG3, TPCN1, SUPT16H, RASSF5, POLR2J3, DRC10, FAM220A, EPB41L4B, SRRT, RNF128, TSSC4, PET117, KAT14, CSTF3, BUB1, SPRY1, MOGAT3, KAT6B, TOX4,
RPL41, RAB2B, PLXNB1, MBD6, HIBADH, ATP6V0D1, AKTIP, SNRPB, PUM3, CDC50A, STXBP4, SH3BP5L, GGA1, COX11, ARID2, SMG7, KDM4C, GIPC1, BCLAF1, TMEM186, PMM2, AURKB, ATAD3A, TMEM44, HAX1,
DDX46, RETREG2, DKK1, CNPPD1, CCPG1, PIERCE2, SLC11A2, NME1-NME2, NME1, MYH7B, LUC7L2, GSS, SKIC3, TOMM5, MOB3A, KMT5C, IZUMO4, ARSK, ZFYVE26, PRR14, OXSR1, NCSTN, GDI2, COPA, TSN,
HPN, VAMP4, RBKS, NR0B2, DCP1A, BABAM2, NCOA3, LRP10, TOM1, TCF3, STAT2, SMARCD2, FUBP1, FOXQ1, DNAJB4, AFTPH, TM9SF4, HIBCH, CLTC, RPL22L1, INTS2, CCN1, B3GALNT2, TXNDC9, OSGEP,
EIF5B, CIAO3, CALR, APEX1, WHAMM, MCM9, BHLHA15, TARS1, LURAP1L, EYA3, STIL, PRKRA, PJVK, MTHFR, ITGB3BP, HGS, EFCAB7, CLCN6, ARL16, ABCF3, TPD52L2, TEN1, SELENOI, ISOC2, ADGRF3,
ACOX1, ZNF44, SAE1, FAM47E-STBD1, FAM47E, CYP7A1, TTC3, RRAGC, ZNF408, FAABTP, PCGF5, HNRNPA2B1, FCSK, CBX3, ARHGAP1, PPP4R3A, PDE7A, CLP1, TMED1, SIRT2, SCRN3, NFKBIB, CRCP, CIRSR, NOL8,
MSL2, H2BC5, FAM227B, DTWD1, CENPP, TMEM258, TMEM230, RFC1, PEAK1, HMG20A, FEN1, EIF2B3, TMEM256, SPAST, SOCS5, RNMT, PRADC1, INTS12, GSTCD, MIMS1, CCT7, ARF3, YIF1A, TMEM87B, SRSF1,
PNKD, OPA1, DNAJB5, ARL14EP, ZFP91, TMEM53, SLC35H1, MSMO1, LPXN, ARMH1, MAPK1IP1L, CRNKL1, COG3, CFAP61, BZW1, NHP2, NAPEPLD, MTIF2, MTF2, CX3CL1, ZNFX1, TMEM222, TBC1D19, STARD7, MLEC,
STAT3, SCAF11, RELT, IFNLR1, RBPJ, PPP2R5C, MTMR12, ATP9B, ATG7, RPLP2, ITSN1, CRYZL1, CARS1, STAM2, NCOA2, MRPL40, HIRA, HDAC4, CHST13, RHOH, RAD52, HACD2, DTD2, BAK1, TAF9
